NENF (Homo sapiens): relations recorded in curated interaction databases

NENF interacts with ACO2 (BioGRID) [PMID 31536960]; AKAP1 (BioGRID) [PMID 34079125]; BLVRB (IntAct/BioGRID) [PMID 26186194, 28514442, 33961781]; CALR3 (BioGRID) [PMID 34079125]; CALU (BioGRID) [PMID 34079125]; CAVIN3 (BioGRID) [PMID 22939629]; CDH2 (BioGRID) [PMID 22939629]; CFTR (IntAct) [PMID 36012204]; CLIC1 (BioGRID) [PMID 31536960]; CLIC4 (BioGRID) [PMID 31536960]; CNPY3 (BioGRID) [PMID 36966971]; CPLX1 (BioGRID) [PMID 22939629]; DDAH1 (BioGRID) [PMID 31536960]; DNAJC10 (BioGRID) [PMID 33957083]; DPH6 (BioGRID) [PMID 35831314]; ENO1 (BioGRID) [PMID 31536960]; EPHA10 (IntAct/BioGRID) [PMID 35384245]; EPHA7 (BioGRID) [PMID 35831314]; FAHD2A (BioGRID) [PMID 31536960]; GATD3 (BioGRID) [PMID 31536960]; GCSH (BioGRID) [PMID 31536960]; GRHPR (BioGRID) [PMID 31536960]; GSTP1 (BioGRID) [PMID 31536960]; HDHD3 (BioGRID) [PMID 31536960]; HIBADH (BioGRID) [PMID 31536960].
NENF interacts with HINT1 (BioGRID) [PMID 31536960]; HINT2 (BioGRID) [PMID 31536960]; HSPA5 (BioGRID) [PMID 33957083]; IDH2 (BioGRID) [PMID 31536960]; IGBP1 (BioGRID) [PMID 22939629]; ILF2 (BioGRID) [PMID 22939629]; JUP (BioGRID) [PMID 22939629]; LACTB2 (BioGRID) [PMID 31536960]; LRRC59 (BioGRID) [PMID 34079125]; MAN2B1 (BioGRID) [PMID 35831314]; MPST (BioGRID) [PMID 31536960]; MRPL23 (BioGRID) [PMID 22939629]; MRPL49 (BioGRID) [PMID 22939629]; MYC (BioGRID) [PMID 36424410]; NAPRT (BioGRID) [PMID 26344197]; NDUFAB1 (BioGRID) [PMID 31536960]; PANK1 (BioGRID) [PMID 35831314]; PARK7 (BioGRID) [PMID 31536960]; PDIA4 (BioGRID) [PMID 22939629, 34079125]; PDIA5 (IntAct/BioGRID) [PMID 26186194, 28514442, 33961781]; PDP1 (BioGRID) [PMID 31536960]; POLDIP2 (BioGRID) [PMID 31536960]; PPA2 (BioGRID) [PMID 31536960]; PPT2 (BioGRID) [PMID 22939629]; PRDX6 (BioGRID) [PMID 31536960].
NENF interacts with PRNP (IntAct/BioGRID) [PMID 29791485]; PRPH (BioGRID) [PMID 22939629]; PTBP3 (BioGRID) [PMID 22939629]; RAB11FIP5 (BioGRID) [PMID 31536960]; RPL14 (BioGRID) [PMID 22939629]; RPL3 (BioGRID) [PMID 22939629]; RPL32 (BioGRID) [PMID 22939629]; RPS2 (BioGRID) [PMID 22939629]; RPS26 (BioGRID) [PMID 22939629]; RPS3A (BioGRID) [PMID 22939629]; RPS8 (BioGRID) [PMID 22939629]; RPSA (BioGRID) [PMID 22939629]; SARS2 (BioGRID) [PMID 22939629]; SCRN2 (BioGRID) [PMID 35831314]; SEC61B (BioGRID) [PMID 34079125]; SELENOM (IntAct/BioGRID) [PMID 26186194, 28514442, 33961781]; SHMT2 (BioGRID) [PMID 31536960]; SND1 (BioGRID) [PMID 22939629]; SOD1 (BioGRID) [PMID 31536960]; SPAG9 (BioGRID) [PMID 22939629]; SPR (BioGRID) [PMID 31536960]; SPTAN1 (BioGRID) [PMID 22939629]; SPTBN1 (BioGRID) [PMID 22939629]; SSR4 (BioGRID) [PMID 22939629]; SUPT5H (BioGRID) [PMID 22939629].
NENF interacts with SYNE3 (BioGRID) [PMID 34079125]; TCTN1 (IntAct/BioGRID) [PMID 26638075]; TGOLN2 (BioGRID) [PMID 35696571]; THEM4 (BioGRID) [PMID 31536960]; TMEM106B (BioGRID) [PMID 33545068]; TPI1 (BioGRID) [PMID 31536960]; TUFM (BioGRID) [PMID 22939629]; TXNDC12 (BioGRID) [PMID 31536960]; TXNDC5 (BioGRID) [PMID 22939629]; UQCRH (BioGRID) [PMID 22939629]; VAPA (BioGRID) [PMID 34079125].